Gene list: ribonucleoprotein complex biogenesis
Species: Homo sapiens
Database: Harmonizome dataset GO Biological Process Annotations 2023
Description: A cellular process that results in the biosynthesis of constituent macromolecules, assembly, and arrangement of constituent parts of a complex containing RNA and proteins. Includes the biosynthesis of the constituent RNA and protein molecules, and those macromolecular modifications that are involved in synthesis or assembly of the ribonucleoprotein complex. (Gene Ontology, GO_0022613)
Link: http://amigo.geneontology.org/amigo/term/GO_0022613
Set type: biological process
Association: gene-biological process associations from curated gene annotations
Measurement: association by literature curation

Genes (119):
- DIMT1 (DIM1 rRNA methyltransferase and ribosome maturation factor)
- RSL24D1 (ribosomal L24 domain containing 1)
- RPL5 (ribosomal protein L5)
- AATF (apoptosis antagonizing transcription factor)
- RIOK2 (RIO kinase 2)
- WDR3 (WD repeat domain 3)
- SPPL2B (signal peptide peptidase like 2B)
- CUL4A (cullin 4A)
- NOP58 (NOP58 ribonucleoprotein)
- SDAD1 (SDA1 domain containing 1)
- NOM1 (nucleolar protein with MIF4G domain 1)
- NPM1 (nucleophosmin 1)
- RPS19BP1 (ribosomal protein S19 binding protein 1)
- DNTTIP2 (deoxynucleotidyltransferase terminal interacting protein 2)
- RPL11 (ribosomal protein L11)
- DDX31 (DEAD-box helicase 31)
- RRP9 (ribosomal RNA processing 9, U3 small nucleolar RNA binding protein)
- URB2 (URB2 ribosome biogenesis homolog)
- SURF6 (surfeit 6)
- EMG1 (EMG1 N1-specific pseudouridine methyltransferase)
- PAK1IP1 (PAK1 interacting protein 1)
- NOP16 (NOP16 nucleolar protein)
- CINP (cyclin dependent kinase 2 interacting protein)
- UTP4 (UTP4 small subunit processome component)
- HEATR3 (HEAT repeat containing 3)
- BOP1 (BOP1 ribosomal biogenesis factor)
- RPS8 (ribosomal protein S8)
- RPS16 (ribosomal protein S16)
- RRS1 (regulator of ribosome synthesis 1)
- DHX37 (DEAH-box helicase 37)
- BMS1 (BMS1 ribosome biogenesis factor)
- PNO1 (partner of NOB1 homolog)
- TMA16 (translation machinery associated 16 homolog)
- CUL4B (cullin 4B)
- MRPS12 (mitochondrial ribosomal protein S12)
- TBL3 (transducin beta like 3)
- TGS1 (trimethylguanosine synthase 1)
- NOP56 (NOP56 ribonucleoprotein)
- LTV1 (LTV1 ribosome biogenesis factor)
- RPS11 (ribosomal protein S11)
- RRP7A (ribosomal RNA processing 7 homolog A)
- WDR43 (WD repeat domain 43)
- UTP18 (UTP18 small subunit processome component)
- RPL14 (ribosomal protein L14)
- NVL (nuclear VCP like)
- METTL17 (methyltransferase like 17)
- RPL26L1 (ribosomal protein L26 like 1)
- UTP20 (UTP20 small subunit processome component)
- WDR36 (WD repeat domain 36)
- MPHOSPH10 (M-phase phosphoprotein 10)
- MALSU1 (mitochondrial assembly of ribosomal large subunit 1)
- WDR75 (WD repeat domain 75)
- RPS3A (ribosomal protein S3A)
- RPS5 (ribosomal protein S5)
- XPO1 (exportin 1)
- AIRIM (AFG2 interacting ribosome maturation factor)
- RPS23 (ribosomal protein S23)
- UTP11 (UTP11 small subunit processome component)
- RPS7 (ribosomal protein S7)
- SHQ1 (SHQ1, H/ACA ribonucleoprotein assembly factor)
- RPS17 (ribosomal protein S17)
- RIOK1 (RIO kinase 1)
- RPL38 (ribosomal protein L38)
- UTP15 (UTP15 small subunit processome component)
- MRTO4 (MRT4 homolog, ribosome maturation factor)
- NOC2L (NOC2 like nucleolar associated transcriptional repressor)
- NOL7 (nucleolar protein 7)
- WDR74 (WD repeat domain 74)
- UTP3 (UTP3 small subunit processome component)
- EXOSC10 (exosome component 10)
- AFG2B (AAA ATPase AFG2B)
- RPS13 (ribosomal protein S13)
- RPS14 (ribosomal protein S14)
- GTF3A (general transcription factor IIIA)
- ZNF658 (zinc finger protein 658)
- RBIS (ribosomal biogenesis factor)
- RPS28 (ribosomal protein S28)
- PES1 (pescadillo ribosomal biogenesis factor 1)
- FSAF1 (40S small subunit processome assembly factor 1)
- RPS24 (ribosomal protein S24)
- GTPBP4 (GTP binding protein 4)
- LTO1 (LTO1 maturation factor of ABCE1)
- AFG2A (AAA ATPase AFG2A)
- SNU13 (small nuclear ribonucleoprotein 13)
- PWP2 (PWP2 small subunit processome component)
- BYSL (bystin like)
- UTP6 (UTP6 small subunit processome component)
- RPS27 (ribosomal protein S27)
- NAT10 (N-acetyltransferase 10)
- FCF1 (FCF1 rRNA-processing protein)
- RPL35A (ribosomal protein L35a)
- GLUL (glutamate-ammonia ligase)
- RPS6 (ribosomal protein S6)
- ZNF622 (zinc finger protein 622)
- RPS15 (ribosomal protein S15)
- RPS19 (ribosomal protein S19)
- WDR12 (WD repeat domain 12)
- FBL (fibrillarin rRNA 2'-O-methyltransferase)
- TNIP1 (TNFAIP3 interacting protein 1)
- RPS9 (ribosomal protein S9)
- RCL1 (RNA terminal phosphate cyclase like 1)
- KRR1 (KRR1 small subunit processome component)
- RPS4X (ribosomal protein S4 X-linked)
- EBNA1BP2 (EBNA1 binding protein 2)
- IGF2BP3 (insulin like growth factor 2 mRNA binding protein 3)
- NIP7 (nucleolar pre-rRNA processing protein NIP7)
- WDR46 (WD repeat domain 46)
- RPL7 (ribosomal protein L7)
- NOL6 (nucleolar protein 6)
- RPS15A (ribosomal protein S15a)
- RRP36 (ribosomal RNA processing 36)
- HEATR1 (HEAT repeat containing 1)
- RPS25 (ribosomal protein S25)
- GRWD1 (glutamate rich WD repeat containing 1)
- NGDN (neuroguidin)
- NOP14 (NOP14 nucleolar protein)
- MRPL36 (mitochondrial ribosomal protein L36)
- RPF2 (ribosome production factor 2 homolog)
- RPL26 (ribosomal protein L26)
